Organism: Homo sapiens
Source: ChEA3 tissue library, ovary
Content: genes co-expressed with the factor in samples of this tissue

Co-expressed genes (300):
SLC35E3, MYLK3, HNRNPA1P54, ASB3, ASTN2, RPAP2, FAM228B, FRK, FAM221A, TOGARAM2, NOPCHAP1, FAM241A, WDPCP, CCDC125, CCDC122, GNRHR2, BLOC1S6, MIPOL1, TMEM45A, SSTR2, MORC4, KPNA5, ADAMTSL3, MAB21L3, PCDHA4,
C4orf36, SAG, TBC1D8B, KIAA1328, CLN5, KLRD1, TRIM72, CDKL5, MTRFR, TMEM212, ZBTB8A, PEX26, CACNA1A, HELB, FSIP2, INTU, ABCC9, METTL2B, ZNF506, DPPA4, ODF2L, RP11-124L9.2, RP11-814E24.1, ATXN3, IGHVII-30-43,
MROH7, ZC3H11D, BORCS8, OPHN1, LRRC57, HLA-DQA1, ZNF66, AC092933.4, CTB-159G17.3, NECTIN4-AS1, REXO1L1P, STK33, NDUFV3, NUPR1, AGO3, ADAMTS4, AL691477.1, RILPL2, NEGR1, ZNF519, MPV17L, TSPAN10, YIPF4, SOD2, GABPB2,
CYB5R5, ZNF445, RP11-111M22.2, PIPSL, BTBD7P1, PDE12, CYSLTR1, CFAP69, EPB41L4A, KCNE4, C12orf76, ZNF397, TARM1, AC007347.1, ATP9B, RASEF, ARMC10, ACTR3BP2, TCAF2, LRMDA, CLN3, POU2AF1, ZNF101, CA5A, NEDD4,
AC144838.2, GDPGP1, FGF13, HOOK3, AL354828.2, IGHVII-20-3, TMEM192, ZBTB25, AC073065.3, KCNK6, SKINT1L, KCNB1, RPS6KA5, L2HGDH, AC004824.1, AC004824.2, NIBAN3, ZSCAN30, DDHD1, PCSK5, RP11-44M6.3, PGBD4, AC131263.1, SLC4A1APP2, AC073657.1,
ZPR1, ADAM32, ZNF556, RP11-286N22.8, CYB5R4, SLC38A6, CT476828.21, CT476828.5, RP11-59E19.3, NPM1P40, CCT6B, CYP3A5, SULT1B1, MTCO1P49, ZNF382, TRMT9B, CFAP53P1, AL353898.1, MTCYBP15, MTND6P14, AC009299.4, CACNA1D, RP11-74M13.4, GABRP, KYNU,
AL596220.1, TAF8, CTA-369K23.1, LSAMP, MTND2P7, SPINK9, NANOG, AC090154.1, AP4S1, HLA-V, RP11-307A17.2, ZNF585B, AC009060.1, MPLKIP, AC073333.1, CFAP251, TCEANC2, PPP1R26P3, HINFP, ORC4, MTND2P20, SEPTIN7P2, ZNF154, CHP2, MORN3,
ZNF19, AC018717.2, MTND2P33, TMEM266, RP11-153M7.3, CCNT2P1, BTBD19, ATP10B, SFI1, ORAI2, MTND5P17, MPTX1, APOL4, ZNF670-ZNF695, ZNF37BP, FMO10P, ZNF891, MTCO1P47, PLEKHA3, SLC1A6, PSG2, TACC2, DMAC2L, PEAK1, USP33,
ZNF554, AC093826.1, TSLIG3C, MDM4, CEP43, RP11-740C1.2, MTND2P22, AL049794.1, LYRM7, ZNF383, ABRAXAS1, MGAT4C, SERTAD4BP, CT476828.20, HHLA2, WHAMMP3, TIGD1, ZNF844, RP11-362I1.2, ZNF426, RP11-234B24.5, SFT2D2, AL645728.1, GPM6A, LRRC69,
ACADSB, KLHL33, PPIP5K2, DAPK2, RP11-68D16.2, MTND6P15, NMNAT1, BCAS4, IGHVII-23-1, AL132640.1, SLC24A4, RP11-335L23.2, DUX4L19, MTND2P4, MTND6P2, RP11-566K19.12, RNF125, IFT81, KIAA2012, C17orf75, NEFMP1, SCAI, MROH4P, TCF23, CNR2,
POU5F2, ZNF273, PABPC1P12, CEACAM22P, LDHAL6CP, CCDC169, SGO1P2, FTO, SGK3, AC007326.1, MTND6P20, SLC25A16, ATAD3C, MTFMT, OLA1P3, ZNF471, CCDC90B, KIR3DX1, KCNJ6, MTND2P15, MTO1, PARP15, SLC9A4, NME7, AC008072.1,
ZNF562, TCTN1, CFAP54, ZNF268, ZNF765, MIR9-1HG, GPALPP1, ZNF665, MTND1P30, HTN1, ZNF791, MSH5, RP11-1217F2.18, RP11-189G24.2, GK5, ZNF829, CHST12, RP11-25D10.2, USP8, PPP1R26P2, SLC20A1P1, CASP10, ALG11, ALG14, OR5AP1P

Transcription factor: ZNF26 (zinc finger protein 26)
